decreased histone H4-K20 trimethylation during vegetative growth
Schizosaccharomyces pombe, PomBase single-locus phenotype annotations

A cellular process phenotype observed in the vegetative growth phase of the life cycle in which trimethylation of lysine at position 20 of histone H4 occurs to a lower extent than normal.

Identifier: FYPO:0004224
Synonyms: decreased H4K20me3 during vegetative growth; decreased histone H4K20 trimethylation during vegetative growth; decreased histone lysine H4-K20 trimethylation during vegetative growth; reduced histone H4-K20 trimethylation during vegetative growth
Parent terms: is a abnormal histone H4-K20 methylation during vegetative growth
Child terms with annotated genes: decreased histone H4-K20 trimethylation during mitotic G2/M phase (1)

Genes whose perturbation gives this phenotype (2):
- pdp1 (PWWP domain protein Pdp1): pdp1-F94A (amino_acid_mutation, Endogenous, western blot used in manual assertion) PMID:19250904; pdp1-W66A (amino_acid_mutation, Endogenous, western blot used in manual assertion) PMID:19250904
- set9 (histone lysine H4-K20 methyltransferase Set9): set9delta (deletion, Western blot assay) PMID:15550243

Further genes annotated to more specific terms (1):
alp13
